Compound: TRIMETAZIDINE
Species: Homo sapiens
Database: Probes & Drugs

Targets (13):
- SLC6A4 (solute carrier family 6 member 4): biochemical pActivity 4.72
- TGR: biochemical pActivity 4.35
- CTDSP1 (CTD small phosphatase 1): biochemical pActivity 5.05
- ACAA2 (acetyl-CoA acyltransferase 2): inhibitor
- FBXO3 (F-box protein 3): biochemical pActivity 4.65
- AMPC: biochemical pActivity 5.05
- APOBEC3G (apolipoprotein B mRNA editing enzyme catalytic subunit 3G): biochemical pActivity 5.14
- OPRK1 (opioid receptor kappa 1): biochemical pActivity 5.0
- OPRD1 (opioid receptor delta 1): biochemical pActivity 4.75
- CYP1A2 (cytochrome P450 family 1 subfamily A member 2): biochemical pActivity 5.0
- APOBEC3A (apolipoprotein B mRNA editing enzyme catalytic subunit 3A): biochemical pActivity 5.08
- CHRM2 (cholinergic receptor muscarinic 2): cellular pActivity 4.92
- CPT1B (carnitine palmitoyltransferase 1B): biochemical pActivity 5.89
